RNF31
Homo sapiens, miEAA, NPInter mature

microRNAs (13):
hsa-miR-1197 hsa-miR-130a-3p hsa-miR-130b-3p hsa-miR-152-3p hsa-miR-301a-3p hsa-miR-301b-3p hsa-miR-34a-3p hsa-miR-34c-5p hsa-miR-3666 hsa-miR-4295 hsa-miR-449a hsa-miR-449b-3p hsa-miR-454-3p
